# Reticulosarcoma

Organism: Homo sapiens
Source: Enrichr library DisGeNET
Set type: genes associated with a disease
Resource: https://www.disgenet.org

Genes (61):
ACP5, ADA, ADAM3A, ALK, BCL10, BCL2, BCL6, BHMT, BRAF, BTK, CASP10, CASP3, CBS, CD9, CDKN2A, CHEK2, CHP1, CLTA, CSF2, CSF3, CYP2E1, DCK, EPHX1, FPGS, GUCY2D,
HDAC9, HLA-C, HLA-DRB1, IFNA2, IFNB1, IFNG, IL10, IL4, KRT7, LMNB1, LOC102723407, MTHFR, NRSN1, PDLIM7, PLAT, PLG, PRF1, PTPRC, RAD54B, RAD54L, RFXANK, RTEL1, SCAPER, SCLY, SERPINB2,
SHMT1, SIRPB1, SOD2, TAL1, TFRC, TIA1, TMED2, TNF, TNFRSF8, TPPP, TYMS
